GOBP_REGULATION_OF_PROTEIN_POLYUBIQUITINATION
Mus musculus, MSigDB 2026.2.Mm, GO biological process

regulation of protein polyubiquitination

Exact source: GO:1902914

Members (35):
- Birc2 (baculoviral IAP repeat-containing 2)
- Birc3 (baculoviral IAP repeat-containing 3)
- Cep63 (centrosomal protein 63)
- Cul3 (cullin 3)
- Ddx3x (DEAD box helicase 3, X-linked)
- Dysf (dysferlin)
- Fbxo4 (F-box protein 4)
- Foxf2 (forkhead box F2)
- Gabarap (gamma-aminobutyric acid receptor associated protein)
- Gps2 (G protein pathway suppressor 2)
- Hamp (hepcidin antimicrobial peptide)
- Hamp2 (hepcidin antimicrobial peptide 2)
- Kctd10 (potassium channel tetramerisation domain containing 10)
- Marchf7 (membrane associated ring-CH-type finger 7)
- Nmi (N-myc (and STAT) interactor)
- Nod2 (nucleotide-binding oligomerization domain containing 2)
- Parp10 (poly (ADP-ribose) polymerase family, member 10)
- Plaa (phospholipase A2, activating protein)
- Ppia (peptidylprolyl isomerase A)
- Prkn (parkin RBR E3 ubiquitin protein ligase)
- Ptpn22 (protein tyrosine phosphatase, non-receptor type 22 (lymphoid))
- Ripk2 (receptor (TNFRSF)-interacting serine-threonine kinase 2)
- Rnf40 (ring finger protein 40)
- Sash1 (SAM and SH3 domain containing 1)
- Skp2 (S-phase kinase-associated protein 2)
- Spsb4 (splA/ryanodine receptor domain and SOCS box containing 4)
- Stk33 (serine/threonine kinase 33)
- Tcf25 (transcription factor 25 (basic helix-loop-helix))
- Trim44 (tripartite motif-containing 44)
- Ttc36 (tetratricopeptide repeat domain 36)
- Ube2d1 (ubiquitin-conjugating enzyme E2D 1)
- Ube2n (ubiquitin-conjugating enzyme E2N)
- Ube2v1 (ubiquitin-conjugating enzyme E2 variant 1)
- Ube2v2 (ubiquitin-conjugating enzyme E2 variant 2)
- Xiap (X-linked inhibitor of apoptosis)
